Regulon: WRKY45 binding targets (part 1 of 2)
Species: Arabidopsis thaliana
Database: Plant Cistrome DAP-seq (O'Malley et al. 2016)
Family: WRKY
Product: WRKY DNA-binding protein 45
GEO sample: GSM1925718
Assay: DAP-seq on native, methylated leaf genomic DNA
Peaks: 10276
Target rule: peak summit from 1,000 bp upstream to 200 bp downstream of the gene start

Genes with a peak near their start (4019):
RbcX1, AT3G03500, AT1G04200, AT2G22880, AT4G31960, PTAC18, CRK24, AT3G61610, TAPX, AT5G28830, AT4G14615, EPC1, AT5G60280, AT3G13610, AT1G11785, SVB, AT3G62988, AT1G74870, PRL, CYP83B1, AT5G44565, WOX14, SCAR4, HMA5, GOS11,
AT4G03020, AT5G59270, AT3G55780, PSKR2, AT5G54780, AT4G17660, VAMP725, EC1.4, AT5G44470, AT3G21340, AT2G20562, AT4G16190, AT3G21620, AT5G58787, AT4G26480, AT5G66860, AT5MAT, bZIP2, AT1G65500, DIT2.1, AT1G26380, AT1G21770, KT2/3, AT5G38440, AT3G55677,
MSRB9, AT5G41740, AT5G52820, ARFD1A, CRK19, AAC2, SETH2, CYP76C4, AT4G03230, AT5G53486, CIPK4, GH9B16, SEN2, AT5G03380, HXK1, AT1G61480, AT3G19010, AT5G65166, AT1G61440, CAT2, AT4G31650, FTSH1, AT5G07315, AT1G48970, AT4G24290,
EDA36, AT1G27170, AT5G47600, PDE149, AT3G53270, AT1G64840, PAPS3, AT5G41550, AT5G52140, AT1G05930, AT1G28900, AT5G06990, AT1G68940, ABCD1, AT2G02061, AT1G67310, AT4G26040, AT3G57760, AT5G10540, CRR22, AT5G20050, AT3G59300, AT3G44280, HMGB4, AT1G06790,
AT1G74440, AT1G22040, CNBT1, AT5G66490, RLK4, AT1G01540, AT5G17110, AT1G69520, AT5G10890, CRCK3, AT4G09120, AT5G49760, AT2G39518, AT1G56553, OASA2, AT1G05085, LDOX, SERK5, NPC1, AT4G03460, AT2G30220, AT3G52500, AT1G21928, AT5G51400, AT3G47110,
APC3, RFO1, PIP5K3, GLTP2, AT1G69570, AT5G49580, AT4G23090, AT5G60320, AT5G06740, AT1G27890, CCOAMT, ENP, AT2G35208, AT5G48770, ALPHA DOX2, AT1G65510, AT5G40981, AT1G61710, eIFiso4G1, AT4G03440, AT1G48950, AT1G53330, AT1G74680, AT5G41675, AGP11,
AT1G55450, AT3G13800, CLE41, AT5G47430, AT3G45080, AT4G17960, MYB50, AT2G24600, AGP2, AT4G38780, AT1G72880, OFP8, AGP27, AT1G24140, AT1G14600, CCoAOMT1, AT3G10760, ACD6, AT1G15620, AT2G20142, LCR24, AT5G11325, AT5G13210, AT1G10350, AT2G27590,
AT5G49555, AT5G41800, AT1G21281, AT1G12990, AT5G20060, AT2G38870, AT4G24320, nPAP, AT3G19430, AT5G02680, SIGA, AT4G36390, AT4G30380, NAC062, MLO2, AT3G29970, AT1G20310, AT1G12938, AT1G59950, AT1G68110, J3, BXL3, AT4G24265, SIP1A, ABCB4,
AT5G58660, AT1G28740, CYP94B1, LAC17, AT5G05300, AT2G45850, AT5G14510, ZPR1, EDA18, LSF1, AT1G30755, AT4G08250, ZIP11, AT3G53810, HAT22, AT1G72141, AT2G47010, AT1G72120, AT1G61730, AGD13, AT5G54620, LpxD1, AT4G17250, MYB25, RLP4,
AT2G16270, ABCB24, CB5LP, AT2G30840, CAD6, SULTR1;1, AT1G33475, AT3G07250, AT1G11592, AT1G72870, AT5G57040, SOG1, AT4G39580, AT4G01270, AT3G53820, AT5G61660, AT1G69050, TPR13, IGMT3, sks4, AT5G05710, CYP71A18, AT3G09620, AT5G44920, AT1G36980,
AT1G69910, AT5G64100, AT3G54520, AT3G07195, GFAT, AT1G16100, ICK6, AT5G51260, AT5G04760, AT5G21090, AT4G39838, AT1G13480, LLG3, WAKL10, AT4G13220, AT4G36960, AT2G47380, AT5G08480, AT5G16070, AT1G47885, AT5G50130, AT2G19060, I-2, AT1G52720, INT3,
MIR870, iPGAM2, HB24, SP1L3, NAI2, alpha-ADR, AT4G32870, AT3G02430, AT1G53625, AT3G17500, ACO2, AT5G64120, AT1G76780, AT3G10260, AT5G40348, AT3G09470, AT3G50210, AT4G32924, IKU2, AT1G07170, AT3G57630, AT5G01365, AT2G41710, AT2G41750, OTP86,
AT3G47090, DWF4, AT1G61460, AT1G23330, RS40, AT2G30850, PHO2, SAD1, AT2G04860, AT3G11680, AT2G39960, AT4G00005, AT1G30680, BME3, AT3G63380, AT3G60850, GAMMA-H2AX, MTM2, AT3G45200, AT1G14390, VPS45, CLPP5, AT5G11140, WNK7, AT2G12461,
AT5G07650, AT2G42360, SAUL1, SK32, AT5G43180, CYP721A1, AT1G52780, AT3G49610, GAMT2, CRLK2, ZIGA4, TET13, TAF4B, AT5G05430, AT4G33420, AT2G46735, AT5G14410, SCRL12, AT4G11393, AT3G27400, hda17, EML3, AT2G47690, PUP14, AT4G38781,
ATCRT1, AT1G17500, AT3G26934, AGL91, AT1G77530, AT2G33793, BIA1, XDH1, AT1G14010, AT1G34470, AT5G63020, AT5G26180, AT1G01980, AT4G02250, VCL1, AT1G75900, AT5G38820, AT1G14200, AT5G52530, AT4G27480, CHX16, RLP11, AT3G12040, AT3G15518, AT1G63730,
AT3G07260, AT5G53080, AT5G54790, TOR, AT3G59660, AT3G13845, AT5G65180, AT1G02620, AT5G66670, AT3G61898, PER4, AT5G02670, AT2G30180, AT3G20160, AT5G10605, TET4, AT4G32105, GRF6, AT4G25670, FH19, BGAL12, GCS1, AT5G49920, AT5G43440, AT3G60540,
NF-YB2, AT2G25950, LCR66, AT4G23510, AT1G51820, AT1G61620, AT5G18420, PC-MYB1, AT2G36695, SPPA, GPAT9, AT5G11000, AT4G10730, AT5G62460, AT1G65481, AT1G24330, PSK3, AT4G36470, CLE44, AT2G33630, VSR6, PSY1, AT1G67930, AT1G14650, AT1G04171,
AT1G33612, AT5G48657, AT2G28590, LECRKA4.3, AT1G34095, UCC3, MES15, AT5G25040, AT5G45760, AT2G32380, RDH2, AT1G35537, AT4G23330, CYP705A12, RHF1A, BBX8, LOG3, AT5G14030, NAD-ME1, AT1G53110, AT4G18000, AT1G08050, AT3G12030, AT3G05730, ROT3,
AT4G15563, AT2G06090, AT5G09630, AT5G60000, AT3G42550, AT3G20270, AT3G58193, AT4G39820, AT3G54750, AT3G19300, ERCC1, AT4G39630, NPR4, AT5G55100, AT1G11330, AT1G10140, CLE1, AT1G01100, AT3G06620, AT4G39270, AT4G33830, PUB43, AT2G03810, AT3G09010, AT4G17486,
AT1G16640, AT2G05160, AT5G65495, FUT10, CRK5, VIK, AtIPCS2, AT1G59835, TOP3A, AT1G27190, LYM2, AT3G45670, AT3G02270, SEC1B, AT5G16140, AT4G29780, AT1G05020, OCT6, AT5G66480, AT1G74620, emb2739, AT2G45406, AT5G59070, AT2G21230, AT5G26830,
AT4G17910, AT4G14810, MLO7, AT5G58720, AT1G19380, AT1G23000, AT3G49160, AT4G20460, AT3G48240, AT1G63830, PYD2, DABB1, AT5G01570, AT1G14710, HDG7, MPK11, AT1G07175, AT5G14700, GMII, AT4G27654, PAPS2, AT4G37030, PUP19, AT5G06540, PUP7,
AT5G51620, GRP19, AT5G55440, VPS26A, AT3G07760, AT2G47890, AT4G09770, AT3G02315, LQY1, AT4G31280, AT3G21650, AT3G01325, AT3G08620, AT4G19380, FDM1, AT1G64355, AT3G17225, AT1G60380, AT3G06680, AT3G29580, TDR1, AT4G32390, AT4G27120, AT5G52890, TCP20,
AT1G03030, AT4G30490, AT1G53325, NIP2;1, PLA-I{beta]2, PAB2, HA7, AT3G27090, ABCG28, AT1G29580, LOG4, AT1G53610, CHX20, AT5G28823, AT5G10820, AT5G12930, AT5G59260, RLP2, SPT42, AT4G17998, AT1G16520, AT3G06890, ARF8, AT1G23440, SCL13,
AT1G54880, AT3G11405, AT4G38060, CB5-C, AT4G38040, SLK1, CNGC11, AT2G20350, AT4G20770, AT3G55646, AT2G25520, WRKY19, SDH1-2, AT3G51950, RABA1e, PHT1;1, FAH1, AT1G54450, AT4G34380, AT2G30020, CRK31, AT2G40113, AT3G06880, AT1G44020, AT3G50010,
SYP121, AT1G30630, AT4G24300, AT3G55410, AT3G01740, CCP3, DA1, GH3.9, AT1G11370, AT1G45240, PUB12, GSA2, AT5G10150, AT1G31090, AT5G15880, AT5G38310, IMPA-7, AT3G59800, AT4G24840, AT3G43550, LCR59, AT4G15720, AT5G06560, AT2G26380, LCR48,
AT4G19970, AT2G14080, PP2-B5, AT1G25360, AT5G24250, ALF5, PUM6, GSTL1, AT5G45000, PUB13, AT3G43240, AT3G49370, RSH4, GNC, ANN5, RRS1, AT4G39235, AT1G75670, AT1G26410, AT4G26380, AT4G11940, HB23, PEPKR1, AT2G33850, AT2G23900,
AT3G45690, NDF5, AT2G37310, THO7, AT5G36980, AT4G28340, AT2G35680, EDS5, AT2G26360, AT1G28830, AT4G13955, AT3G21940, AT5G04730, KIPK, AT1G66780, AT5G51180, AT5G54720, CP1, TAS1C, AT1G12070, IAA7, CYP82C2, AT3G26950, AT3G48205, AT1G52710,
RLP21, UXS5, AT5G61260, AT3G09050, AT3G59080, AT1G20370, WNK2, PGGT-I, AT5G52810, AT1G23590, AT1G36060, AT1G53660, PGR5-LIKE A, AT5G36925, OGG1, MLO6, TT12, AT1G35430, AT2G24300, AT1G50180, AT1G61475, AT5G06660, PAP9, AT2G05330, AT3G61550,
AT1G66830, COPT6, AT2G37880, MYB41, AT5G38212, EDA24, AT2G41640, AT1G55980, PYK10, AT1G77290, GSTT3, UVH3, CK1, AT2G29520, AMT1;1, AT1G11925, AT4G33985, AT1G65550, AT1G20770, AT5G56452, AT3G15357, PERK10, AT5G41680, WRKY31, AT1G59570,
SWEET8, AT3G22800, AT5G41100, AT4G32680, AT5G51340, AT1G08670, PDX2, ADSS, AT4G33910, AT1G63070, AT3G27420, AT4G37710, CRK34, MIR169h, GAD4, IPT7, MIPS1, AT1G70250, AT4G36660, TPPC, AT1G11240, AT3G52748, AT5G65920, AT5G06480, iPGAM1,
AT5G15030, AT3G15120, AT2G30984, RLP15, AT3G06142, CLE43, AT1G22200, OPCL1, AT3G04590, SPL, EDA39, AT1G21550, BLH11, AT2G40010, CYP704A2, AT5G24316, AT4G19220, AT4G33760, AT1G30700, AT5G49525, AOX1A, RIN3, AT5G65660, AT4G22305, HLECRK,
AT5G60615, AT3G20360, AT1G02030, FMO GS-OX5, TBL30, AT1G32700, AT2G32235, AT1G48200, APRR6, AT1G13380, AT3G05390, AT4G36860, AT4G22650, LigB, AT1G51645, AT1G60010, AT3G62580, AT5G54365, LPPepsilon1, AT1G76400, CPC, AT5G52965, AT1G45231, AT1G78250, AT1G28880,
AT4G32970, AT5G40910, BCA6, ZIP8, WRKY29, AT3G06920, AT3G10330, AT3G14740, AT3G19663, AT1G05700, FBW2, UGT75B1, AT5G41660, AT3G03000, AT2G42020, AT1G15350, RLP20, COPT5, AT1G16670, BSK4, AT3G47100, PLL4, EMB2083, HR4, AT5G07150,
AT3G46930, AT5G38210, AT3G62280, WOX4, CIPK16, LBD22, AT5G57500, AT5G62560, AT1G50580, DCP5, CRK10, BPS3, WRKY7, AT3G09410, AT5G65440, CARA, AT4G13160, AT1G14205, AT5G55060, AT5G40690, FBH1, AT3G53170, CSN5B, AT3G45790, MEB2,
AT3G41761, NRPD2B, ULP1B, AT3G50845, AT4G13330, AT2G35790, AT5G40080, AT1G28950, AT1G30660, AT5G55131, AT2G20780, AT4G17215, AT5G10660, AT2G34330, UTr7, AT4G26830, AT3G54460, AT1G78190, AT3G19690, AT1G28930, AT1G09260, AT1G10585, ACA1, PAP1, AT1G45244,
MEA, GAUT7, AT2G44220, AT4G32360, AT1G03270, MAPKKK5, AT3G06665, CRK23, HEXO1, PLL3, AT1G30730, AT1G22570, HAOX1, AT1G48400, PSK1, ET2, AT3G58196, AT3G01880, PDIL1-2, AT3G01400, AT3G15710, AT1G18335, AT5G50030, WRKY33, AT5G22560,
GLR1.1, AT4G25020, GLR3.3, AT2G43610, AT1G08910, AT1G30540, RALFL33, AT2G33170, AT4G34330, OSB3, AT3G49410, PTAC15, AT3G56230, AT4G29260, MC2, AT5G42190, MKK2, AT5G12120, AT5G41920, AT5G05190, AT2G28960, AT5G19300, AT5G38250, AT3G29075, AT2G14635,
AT5G51730, AT1G76120, AT2G14900, AT4G30150, AT1G70590, CYP71B34, AT4G04960, CYP705A6, ZWI, AT3G48237, ADR1, OASA1, AMT1;3, AT5G51160, AT5G38900, GLR2.5, MGH3, MPK2, AT3G22430, AT1G73020, AT3G56610, PPI2, UMAMIT10, DDI1, AT5G53110,
AT2G47820, CXE20, AT1G42980, AT1G23830, AT1G19880, TPP, NS1, PSD1, AT3G17070, AT4G27640, VPS46.2, AT1G79130, AT3G29431, LCR39, CBL7, AT2G42350, AT3G60790, RTFL4, DIN9, AT5G62930, AT3G59320, AT2G21480, AT1G56380, AT1G28890, FUS3,
AT2G15640, PG1, AT1G55690, AT2G16594, CHX9, AT3G06125, AT1G22270, AT2G32295, IOS1, CNI1, EMB3127, AT1G56460, AT4G40065, AT5G59190, AT5G41290, AT4G23610, AT5G38905, AT5G03370, AT5G58090, ABCB11, SOT12, AT4G11930, AT3G17780, AT4G00905, AT3G09480,
BBX32, AT2G39980, AT3G53600, RecQl3, RDUF1, CHX26, ATECP31, AT1G02410, AT3G51330, AT1G75300, AT4G22760, AT2G33950, AT1G51805, TLP10, AT5G44090, SEH, AT3G01730, AT1G03040, AT2G41233, UCC2, HR3, AT5G41860, AT3G61763, AT4G14450, MYB4R1,
UGT71C5, GRP2, AT5G57535, AT5G40090, AT5G19221, AT3G43250, RLP38, AT5G17680, AT5G37840, AT3G48180, AT2G03821, ADR1-L1, AT3G47543, AT1G78830, PSY1R, LECRKA4.2, AT2G31730, ZFHD1, AT3G04250, AT5G41670, AT1G72855, CYP705A2, AT3G61770, AT1G52191, AT1G13310,
SDH2-3, XT2, AT4G01040, CBL6, TYRDC, MIR407, TFIIS, AT3G58720, ATSAC1B, TI1, UGT76B1, IPK2a, AT1G23720, BRM, AT5G37250, AT4G34280, AT5G65490, AT1G29670, AT2G15780, AT1G35340, ATL15, AT5G01950, AT5G52970, AT2G36260, HIPL2,
AT5G40855, MYB120, AT1G11490, AT5G19970, MUR1, AT1G67910, RTFL12, AT3G48710, AT1G21380, AT3G10250, LCR21, PRA1.G2, AT2G38255, HAP13, AT4G35380, AT4G26550, CRCK1, AT1G17147, AT2G43780, AT5G16700, AT1G76440, AT1G04540, AT1G51890, AT2G44400, AT3G52580,
FRO3, AT4G35733, ABCB17, AT3G58060, AT2G34000, AT2G32580, AT5G54370, TRX2, AT4G36988, AT2G20835, AT2G39540, ERO2, UGT71C1, AT5G66390, YDA, AT1G61890, P4H5, AT3G57160, PRMT4A, AT3G48440, SOBIR1, CYP72A8, AT1G67470, SYP131, LCR43,
NAK, AT2G16245, LBD26, AT3G49400, AT3G15240, UBP16, UBP4, EP3, AT3G04545, EXO70F1, AT5G11090, AT1G73980, ZEU1, AT5G44730, AT1G29290, AT4G38900, EHD2, AT5G53050, AT1G56660, AT2G16592, AT5G67020, AT4G23515, AT3G11420, EMB3147, AT3G16552,
ELF4-L4, LAG13, CSLD5, MOS11, ckl4, AT5G45310, AT1G05675, WAKL4, AT2G23171, CRK36, AT4G22980, AT5G22860, AT4G25680, AT4G18205, AT1G71080, AT5G42905, RLP48, AT5G59330, AT1G61470, AT1G23201, AT1G16225, AT2G46535, PTR4, AT1G53370, NAXT1,
AT2G44198, PHT4;6, EMB1687, CGL1, AT5G46130, AT1G26420, AT2G28570, FH8, AT3G49350, HAG2, AT1G18485, FRS4, AT5G42420, AT2G22426, RLP30, GLR1.3, AT4G24565, TTL4, MMZ2, AT1G11050, AT5G10040, AT5G17262, PIL1, AT1G49000, SCRL21,
AT5G44375, AT1G14960, APL1, AT2G39415, CRK14, AT5G54460, AT5G40460, AT5G44990, DRD1, RLP53, DGK2, IDL1, NAC102, AT5G44970, AT3G28630, GRP3S, PBS2, AT2G38823, AT3G49130, MIR839, AT1G23205, AT5G62420, AT4G27852, AT5G64710, AT1G64330,
AT5G03320, AT4G27850, ADF11, AT4G36210, AT4G26470, AT4G23915, AT5G55150, RGF7, TT2, AT3G03700, GATA27, AT3G29000, AT1G68330, SAC3B, PLL1, UGT84A1, AT4G09780, AT1G67050, AT1G13605, AT4G20930, AT4G30370, AT4G35987, AT5G39020, AT2G31410, AT2G38550,
LUL3, TMM, CRK6, AT3G20260, emb1381, SVL2, AT1G26130, AT5G20045, LCR60, PRD3, LACS3, AT5G58784, PP2C5, AT2G18420, PRP4, AT4G23080, AT2G01023, SAUR21, AT1G55460, AT3G57460, AT5G39770, AT5G55600, AT1G59910, AT1G06840, AT1G63230,
LETM2, AT4G37700, AT4G22310, AT5G37040, LPA1, CCR3, AT5G46871, AT3G13437, AT2G32520, AT1G63860, AT3G20380, AT1G68730, HSF A4A, AT4G16355, AT1G28940, NRPB10, ACLA-1, AT1G28850, AT5G23900, AT3G55700, CCR4, U2.5, AT5G55660, CYP705A9, AT1G68945,
SAE2, AT2G04046, ROPGEF1, NUDT22, AT5G07820, ABCC12, SUVR1, AT5G47635, AT5G59990, SZF1, AT2G46915, MIM, AT4G27840, AT1G76370, EXPA8, ATHAL3B, AT5G46960, AT2G25482, AT2G41835, WRR4, WRKY8, AT2G40995, AT3G46990, AT4G23460, AT1G23710,
AT1G70810, AT3G52170, BGAL17, AT1G19020, ACX5, SS3, JAZ6, AT1G54445, AT5G18370, NAD-ME2, NUDX25, AT1G14455, AT5G63168, ABCA7, GSA1, AT3G27930, AT1G12380, AT5G51680, AT4G10720, AT4G17950, ACD2, RGXT2, BSK7, AT1G56140, AT1G75860,
AT2G37440, AT5G56960, AT5G42010, CLL1, AGL57, RBL6, AT1G48490, AT1G26270, AT5G65500, WRKY41, IWS1, RLP46, AT3G02320, GPCR, MYB9, AT1G07160, ARFA1E, AT1G17860, SK16, AT5G22270, AT1G18740, AT1G80520, AT4G16650, AT3G51340, AT3G59880,
ARO4, AT4G08360, AT2G43720, AT5G37474, SIB2, AT4G11000, AT5G27490, AT2G05910, AT1G13000, AT4G24780, AT1G68400, AT3G14880, AT3G10720, UPL1, AT3G22690, STOP1, U12, AT4G31875, AT3G48209, AT4G16800, AT5G06970, BRG1, AT5G42330, AT5G60570, AT4G01735,
AT5G48440, AT1G30060, UXS4, AT3G09925, AT4G40011, AT5G19172, AT1G63660, LOH1, AT3G13594, AT4G11950, AT1G74780, AT1G55365, AT1G11100, MUB4, WAVH2, NYE1, AT1G06330, SLP1, CRK15, AT4G21720, AT1G14688, ATG2, AT2G42520, WRKY35, AT4G12090,
TOPP8, AT5G10110, AT4G33170, AT1G62320, GNA1, ABCG1, AT4G27620, SAG21, AT2G35030, AT1G19390, AT3G48070, AT3G47670, LEA3, JAL34, AT4G14815, PLL5, AT5G65320, APG12B, AT1G64910, AT1G16635, PHT1;9, DAR6, AT5G35200, UPS3, AT3G17150,
OCT2, AT5G61560, AT4G18810, AT2G32030, AT4G00810, AT5G55055, AT5G01732, AT5G37030, AT1G25570, AT4G24090, PUB24, PERK15, AT5G10120, UXS6, AT2G32170, AT3G19800, AT5G48780, RKP, AT5G39581, SYP42, AT4G20820, SULTR3;2, AT4G09420, UGT73B5, AT3G54680,
AT3G45050, RALFL31, AT3G24518, AT1G47497, AT1G55270, SDR5, RK3, AT2G20463, MLO12, AT5G57720, AT5G40100, VSR5, AT3G43890, PGIP1, AT3G15251, CSLA14, AT1G03730, SHI, AT3G17920, AT2G29065, AT2G32450, CAM3, SP1L4, AT1G61400, AT1G56120,
CYP71B23, AT4G32460, BRIZ1, AT2G18940, AT1G70200, RLP13, UPB1, AT5G33330, AT3G24068, AT3G48570, AT3G61545, AT1G28710, AT5G01670, CTEXP, CPK22, RK2, AT2G17525, AT1G53635, AT3G02840, AT4G20100, AT3G51940, PPX2, CPK32, AT1G72290, ACBP5,
RABA1b, AGP16, VMA10, AT2G30985, AT1G51270, AT4G13615, AT5G32450, AT4G35070, CYP705A20, AT5G57035, AT4G11690, AT3G04700, AL4, AGL97, AT3G03272, PUB29, AT1G24440, CLE13, AT3G47050, AT5G54350, AT1G76580, AT2G04115, AT3G17152, UBP11, AT1G15810,
AT1G06260, IRX15-L, NodGS, AT5G03580, AT3G60290, SUB1, AT1G75510, GLOX1, AT5G28610, AT1G27695, AT5G58100, AT1G73655, AT3G20640, AT5G25920, AT4G24175, Nek7, AT2G25185, AT4G22280, CES101, AT4G39670, RGF1, CYP705A28, AT1G03740, AT3G16175, AT3G07540,
RKD4, SCPL19, AT4G24970, CYCA2;3, AT3G15130, AT1G76380, AT1G70100, AT5G24240, RLP32, AT2G45730, AT2G22942, AT5G04780, LUH, TPR10, AT4G15670, LBD5, AT5G23903, AT1G74750, FLS4, AT4G16400, PYL3, HB-7, AT3G29680, AT2G33780, AT4G22640,
AT5G53030, ATSYTF, AT3G19790, AT2G37190, DOF4.7, ROPGEF4, AT1G12030, NGA2, RIN4, AT5G19230, AT2G02550, AT2G44430, RGF2, UGT76C2, IDL5, AT2G40920, AT3G24070, AT2G47680, AT3G03280, AT3G12150, AT1G78780, AT2G15670, NDL2, AT5G58740, AT1G45238,
AT2G44600, SCPL49, AT3G16280, AT5G05310, AT4G24160, emb1967, LCR29, AT1G45180, AAE18, AT4G21700, AT5G45540, AT3G20350, GSTZ1, AT5G59680, AT4G12790, LCR47, AT1G27480, AT2G15830, AT2G08986, STN7, AT1G33900, AT4G01925, AT3G23690, HB4, AT1G24420,
AT1G17160, AT4G19520, AT3G51540, AT1G17285, AT1G22651, AT5G61120, LCR36, AT2G41945, UBC34, AT3G46850, AT3G01850, NOV, AT1G26430, WOL, AT4G15053, AT2G34930, AT4G07820, AT3G58320, CER7, UGT72B3, CIPK13, AT5G27238, AT3G21080, AT5G37450, AT1G57906,
AT4G14165, AT2G46493, 2A6, DES-1-LIKE, AT2G46620, AT1G66440, AGL15, AT5G42950, AT4G18840, AT5G10880, WRKY11, AT4G22840, AT3G21338, CYP71, AT4G37180, MIR399f, AT4G13500, NAC044, AT3G09930, AT2G24620, AT3G10300, PHT1;4, CRK11, AT1G55840, AT2G41950,
PDIL2-2, MTHFR1, AT4G36945, AT4G00893, AT2G28620, AT2G14878, AT5G13970, AT4G20470, AT2G45500, AT1G22550, AT2G33847, AT5G57820, AT5G40510, AT1G69030, AT4G33620, AT5G66675, AT3G29785, AT3G13440, AT5G14020, LCR27, AT4G17720, AT1G08360, AT1G45242, AT2G47200, SKS6,
MUR4, UBC33, WTF1, AT5G61470, AT4G34730, AT2G39530, Y14, LSM6B, AT3G22510, AT2G26970, AT1G15450, PP2-A6, AT3G57540, AT1G05950, ILA, AT4G39900, BIN2, LYK5, SEC15B, AT1G36622, AT2G36255, AT2G31800, DUF6, CYP81K2, AT3G13880,
AT3G54800, NUDX27, AT3G57400, AT1G77525, AT3G23300, AT3G01870, ACA2, AT4G23440, AT3G06750, TRM3, AT5G59170, AT3G53235, MPK6, CYP81K1, CLV1, AT4G34450, AT1G69828, ADT1, AT1G28760, AT3G50860, U2.2, AT3G08920, PDE312, TT8, XTH18,
AT2G13665, AT4G11860, AT4G13580, AT1G04790, LSM3A, PP2-B1, AT1G55830, AT4G38545, AT4G33160, EPF1, AT1G11950, AT5G47260, AT3G26020, ACLA-3, AT1G76405, AT5G10560, AT3G09630, AT5G60750, AT1G19240, AT3G42180, MYB10, AT2G23985, AT1G31390, AT4G04925, AT1G45170,
AT4G01700, AT2G39580, ATPQ, AT3G28810, AT2G44920, AT3G29033, AT2G31862, XTH2, AT2G33910, NPR3, AT3G19610, GGPS4, AT5G51105, CYP71B7, AT3G54530, AT2G25200, AZG1, EDA3, EXO70B2, AT1G09645, SRF5, AT3G27340, PERK9, BHLH92, AT4G19370,
RPS4, AT5G64540, AT5G07330, MEE66, G18F, AT2G38680, PSI-P, EP1, AT3G55840, AT5G04045, AT3G20460, MED10A, AT5G03700, AT5G62660, AT4G22530, AT3G19900, AT1G33250, AT5G41720, AT5G01445, ACS5, AT2G06025, AT4G34500, AT4G28703, AT5G25860, LOL2,
AT4G21213, AT5G11310, AT3G23175, AT1G29600, AT5G43230, AT3G20930, MIR778, AT1G69980, ABCG41, SCRL19, AT5G48500, AT5G04267, AT1G24230, AT1G15757, AAO3, CYP702A3, AT1G51620, AT3G04360, AT5G15870, MLO15, AT4G26940, ChiC, RBOHA, AT1G28790, GK-1,
AT1G71740, AT1G04500, PMEI2, AT1G07476, AT1G03210, PUB23, AT5G60720, AT5G54760, AT3G58960, MLO14, ZFP5, BIP2, MAP2A, AT3G57620, AT5G44585, MED6, AT5G07620, AT1G45015, MIR166e, RTFL11, AT1G03820, SPI, AT3G20530, AT1G62270, PGSIP7,
PWP2, AT2G39710, PHS1, PIRL1, AT1G21280, AT3G46190, COS1, AT2G04300, AT5G50120, AT3G04600, AT5G48540, AT5G06125, STT3A, AT3G62840, RTL2, RAD9, MYB2, AT5G45780, AT1G66855, AT2G25735, CYP71B2, AT3G54190, AT1G24148, CYP82C3, OFP16,
AT4G15070, GLR2.1, CYP98A3, APC8, AT1G74300, AT3G10430, AT1G53163, OPT1, AT2G01560, NiaP, AT1G72060, TOP1BETA, AT1G51370, CDPK6, AT5G55056, AT3G10880, AT4G14805, WRNEXO, AT1G65850, AT5G51410, EM1, WAKL6, GAUT6, AT1G02750, AT2G36600,
AT2G33890, AT3G08610, AT5G49680, AT2G04680, MEE39, AT5G07940, AT4G17690, AT3G05350, AT5G06330, AGC2-1, MYB119, AT2G44370, MAPKKK14, AT5G64830, AT1G15800, AT4G29950, CYP705A25, LOV1, SULTR1;2, PIRL6, AT2G05140, SWI3C, AT2G33140, CML37, AT1G69760,
AT4G28780, RABA6b, AT1G63522, AT1G14020, AT3G16300, AT2G40020, AT1G33340, CSN6B, RKF1, AT4G18501, AGO4, AT5G62260, AT1G69900, AT4G35165, AT5G44600, AT1G14820, PROT2, AT5G11970, CIPK7, MVD1, G6PD5, AT5G17100, CYP76C7, AT4G02200, AT3G44400
